Structure: outflow tract distal part
Species: Mus musculus
Database: Alliance of Genome Resources curated wild-type expression
Identifier: EMAPA:36462
Parent terms: part of outflow tract
Child terms with annotated genes: truncus arteriosus (17); aortic sac (20)
Aspect: anatomical structure

Genes expressed here (8):
- Pecam1 (platelet/endothelial cell adhesion molecule 1): (TS19, immunohistochemistry) PMID:26708418
- Isl1 (ISL1 transcription factor, LIM/homeodomain): (TS17, immunohistochemistry) PMID:27794491; (TS19, knock-in reporter) PMID:23906961
- Kdr (kinase insert domain protein receptor): (TS17, immunohistochemistry) PMID:27794491
- Wdr1 (WD repeat domain 1): (TS15, RNA in situ) PMID:29654745; (TS13, RNA in situ) PMID:29654745; 1 more
- Gja5 (gap junction protein, alpha 5): (TS17, knock-in reporter) PMID:26708418
- Fbln1 (fibulin 1): (TS15, immunohistochemistry) PMID:25575930; (TS17, immunohistochemistry) PMID:25575930
- Nkx2-5 (NK2 homeobox 5): (TS15, RNA in situ) PMID:26411676; (TS13, immunohistochemistry) PMID:26411676; 1 more
- Meis1 (Meis homeobox 1): (TS13, RNA in situ) PMID:26411676; (TS15, RNA in situ) PMID:26411676; 1 more

Further genes annotated to more specific terms (34):
- Tbx1 (T-box 1)
- Hapln1 (hyaluronan and proteoglycan link protein 1)
- Ptprb (protein tyrosine phosphatase receptor type B)
- Or52e19b (olfactory receptor family 52 subfamily E member 19B)
- Fbn1 (fibrillin 1)
- Pitx2 (paired-like homeodomain transcription factor 2)
- Edn1 (endothelin 1)
- Igf2r (insulin-like growth factor 2 receptor)
- Hey1 (hairy/enhancer-of-split related with YRPW motif 1)
- Acta2 (actin alpha 2, smooth muscle, aorta)
- Rspo3 (R-spondin 3)
- Itga6 (integrin alpha 6)
- Atp1a1 (ATPase, Na+/K+ transporting, alpha 1 polypeptide)
- Hspg2 (perlecan (heparan sulfate proteoglycan 2))
- Foxc1 (forkhead box C1)
- Epha7 (Eph receptor A7)
- Gata5 (GATA binding protein 5)
- Rapgef5 (Rap guanine nucleotide exchange factor (GEF) 5)
- Mybpc3 (myosin binding protein C, cardiac)
- Mtus1 (mitochondrial tumor suppressor 1)
- Gata2 (GATA binding protein 2)
- Nkx2-1 (NK2 homeobox 1)
- Cdh2 (cadherin 2)
- Shroom3 (shroom family member 3)
- Epha4 (Eph receptor A4)
- Msx1 (msh homeobox 1)
- Wnt11 (WNT family member 11)
- Csrp2 (cysteine and glycine-rich protein 2)
- Esrrg (estrogen-related receptor gamma)
- Prkce (protein kinase C, epsilon)
- Podxl (podocalyxin-like)
- Fbn2 (fibrillin 2)
- Cd34 (CD34 antigen)
- Vcan (versican)
